# sensory system disease

Organism: Xenopus laevis
Source: Alliance of Genome Resources disease annotations
Further genes annotated only to more specific terms: 3231
Evidence codes: IEA electronic annotation

A nervous system disease which is located in a part of the nervous system responsible for processing sensory information that consists of sensory receptors, neural pathways, and parts of the brain involved in sensory perception. Commonly recognized sensory systems are those for vision, hearing, somatic sensation (touch), taste and olfaction (smell).

Associated genes (17):
- atm.L (ATM serine/threonine kinase L homeolog): marker via orthology, IEA based on ATM (Hsa)
- bdnf.L (brain-derived neurotrophic factor L homeolog): implicated via orthology, IEA based on BDNF (Hsa)
- bdnf.S (brain-derived neurotrophic factor S homeolog): implicated via orthology, IEA based on BDNF (Hsa)
- csf3.L (colony stimulating factor 3 L homeolog): implicated via orthology, IEA based on CSF3 (Hsa)
- csf3.S (colony stimulating factor 3 S homeolog): implicated via orthology, IEA based on CSF3 (Hsa)
- gad1.2.L (glutamate decarboxylase 1 (brain, 67kDa), gene 2 L homeolog): implicated via orthology, IEA based on GAD1 (Hsa)
- gad1.2.S (glutamate decarboxylase 1 (brain, 67kDa), gene 2 S homeolog): implicated via orthology, IEA based on GAD1 (Hsa)
- gad1.L (glutamate decarboxylase 1 L homeolog): implicated via orthology, IEA based on GAD1 (Hsa)
- gad1.S (glutamate decarboxylase 1 S homeolog): implicated via orthology, IEA based on GAD1 (Hsa)
- il10.L (interleukin 10 L homeolog): implicated via orthology, IEA based on IL10 (Hsa)
- il10.S (interleukin 10 S homeolog): implicated via orthology, IEA based on IL10 (Hsa)
- il1b.L (interleukin 1 beta L homeolog): implicated via orthology, IEA based on IL1B (Hsa)
- il1b.S (interleukin 1 beta S homeolog): implicated via orthology, IEA based on IL1B (Hsa)
- penk.L (proenkephalin L homeolog): implicated via orthology, IEA based on PENK (Hsa)
- penk.S (proenkephalin S homeolog): implicated via orthology, IEA based on PENK (Hsa)
- prkcg.L (protein kinase C gamma L homeolog): marker via orthology, IEA based on PRKCG (Hsa)
- prkcg.S (protein kinase C gamma S homeolog): marker via orthology, IEA based on PRKCG (Hsa)

Identifier: DOID:0050155
Synonyms: sensation disorder; Sensation Disorders; Sensory Disorder; Sensory Disorders; sensory system diseases; special senses disorder
Parent terms: is a disease; is a nervous system disease; is a Neurologic Manifestations
Child terms with annotated genes: autoimmune disease of eyes, ear, nose and throat (27); sensory organ benign neoplasm (2); sensory system cancer (33); auditory system disease (502); skin disease (1667); mouth disease (560); eye disease (1374); Vision Disorders (90); Hearing Disorders (406); Olfaction Disorders (22); Otorhinolaryngologic Diseases (870); Somatosensory Disorders (33)
